Signature: StemCell_Shim04_23genes
Species: Homo sapiens
Database: GeneSigDB
Description: Table 4. Transcription factor-associated genes ?See table 1
Tissue: Stem Cell
Study organism: Human
Platform: affy_HG-U95Av2
Source paper: PMID 15246160, table41

Genes (22):
ATF3, CD83, FOSB, GATA1, GTF2E1, HOXA5, JUN, JUND, KLF6, KLF9, MAX, MEF2C, NFE2, NFKBIA, NR4A1, NR4A2, RCAN1, SOX4, TMEM184B, TNFAIP3, VDR, ZEB1
